Gene set: Immune System Diseases
Species: Homo sapiens
Database: Enrichr library GeDiPNet 2023
Set type: genes associated with a disease
Resource: http://gedipnet.bicnirrh.res.in/

Genes (57):
- TRPM7 (transient receptor potential cation channel subfamily M member 7)
- KIF5A (kinesin family member 5A)
- TNIP1 (TNFAIP3 interacting protein 1)
- DDX6 (DEAD-box helicase 6)
- ATXN2 (ataxin 2)
- AFF3 (ALF transcription elongation factor 3)
- SKIC2 (SKI2 subunit of superkiller complex)
- LINC02752 (long independently transcribed non-coding RNA 2752)
- ICOS (inducible T cell costimulator)
- CD40 (CD40 molecule)
- LPP (LIM domain containing preferred translocation partner in lipoma)
- REL (REL proto-oncogene, NF-kB subunit)
- ETS1 (ETS proto-oncogene 1, transcription factor)
- ELMO1 (engulfment and cell motility 1)
- PHF19 (PHD finger protein 19)
- ZMIZ1 (zinc finger MIZ-type containing 1)
- LINC01934 (long independently transcribed non-coding RNA 1934)
- ARHGAP31 (Rho GTPase activating protein 31)
- TAGAP (T cell activation RhoGTPase activating protein)
- PLEKHA1 (pleckstrin homology domain containing A1)
- SPRED2 (sprouty related EVH1 domain containing 2)
- MROH3P (maestro heat like repeat family member 3, pseudogene)
- SH2B3 (SH2B adaptor protein 3)
- LINC02656 (long independently transcribed non-coding RNA 2656)
- PTPN2 (protein tyrosine phosphatase non-receptor type 2)
- EIF2AK4 (eukaryotic translation initiation factor 2 alpha kinase 4)
- MACIR (macrophage immunometabolism regulator)
- YDJC (YdjC chitooligosaccharide deacetylase homolog)
- STAT4 (signal transducer and activator of transcription 4)
- CD247 (CD247 molecule)
- PTPN22 (protein tyrosine phosphatase non-receptor type 22)
- TRAF1 (TNF receptor associated factor 1)
- CCR3 (C-C motif chemokine receptor 3)
- ARG1 (arginase 1)
- TTC34 (tetratricopeptide repeat domain 34)
- PUS10 (pseudouridine synthase 10)
- NONOP2 (non-POU domain containing, octamer-binding pseudogene 2)
- IL12A-AS1 (IL12A antisense RNA 1)
- IL2RB (interleukin 2 receptor subunit beta)
- IFI16 (interferon gamma inducible protein 16)
- IL2RA (interleukin 2 receptor subunit alpha)
- CNR2 (cannabinoid receptor 2)
- ICOSLG (inducible T cell costimulator ligand)
- ATG5 (autophagy related 5)
- ANKRD55 (ankyrin repeat domain 55)
- RMI2 (RecQ mediated genome instability 2)
- BLTP1 (bridge-like lipid transfer protein family member 1)
- POMC (proopiomelanocortin)
- FAM107A (family with sequence similarity 107 member A)
- BACH2 (BACH transcriptional regulator 2)
- CCR6 (C-C motif chemokine receptor 6)
- UBASH3A (ubiquitin associated and SH3 domain containing A)
- UBE2L3 (ubiquitin conjugating enzyme E2 L3)
- PLEK (pleckstrin)
- MMEL1 (membrane metalloendopeptidase like 1)
- SKIC3 (SKI3 subunit of superkiller complex)
- LINC02649 (long independently transcribed non-coding RNA 2649)
